# cone cell pedicle

Organism: Rattus norvegicus
Source: Gene Ontology annotations
Aspect: cellular component
Evidence codes: IDA direct assay; IEA electronic annotation; ISO sequence orthology

A specialized axon terminus which is produced by retinal cone cells. Pedicles are large, conical, flat end-feet (8-10 micrometers diameter) of the retinal cone axon that lie more or less side by side on the same plane at the outer edge of the outer plexiform layer (OPL).

Genes annotated directly (5):
- Hcn3 (hyperpolarization-activated cyclic nucleotide-gated potassium channel 3): located in, IDA PMID:12786975
- Mpp4 (MAGUK p55 scaffold protein 4): located in, ISO
- Pclo (piccolo (presynaptic cytomatrix protein)): located in, IDA PMID:11596050
- Rapgef4 (Rap guanine nucleotide exchange factor 4): located in, IDA PMID:19883736
- Slc32a1 (solute carrier family 32 member 1): located in, IEA; ISO

Identifier: GO:0044316
Synonyms: cone pedicle
Parent terms: is a axon terminus
